Relations of Homo sapiens ZNF470 in MSigDB transcription factor motif sets, through Pathway Commons

ZNF470 has its expression controlled by CEBPA.